Organism: Homo sapiens
Source: MSigDB 2026.2.Hs, Human Phenotype Ontology

Members (74):
ADPRS, AGTPBP1, AIFM1, ANG, ANXA11, ASAH1, ATP11A, ATP1A2, ATXN2, CACNA1A, CCNF, CFAP410, CHCHD10, CHMP2B, DAO, DCTN1, EGR2, ERBB4, EXOSC3, EXOSC8, EXOSC9, FIG4, FUS, FXR1, GLE1,
GLT8D1, HIVEP2, HNRNPA1, KCNK9, LGI3, LRP12, MATR3, MEGF10, MPZ, NDC1, NDUFS4, NEFH, NEK1, NOP56, OPTN, PEX1, PFN1, PMP22, PRPH, PRRT2, PRUNE1, PRX, RMND1, SCN1A, SH3TC2,
SLC25A21, SLC25A46, SLC52A2, SLC52A3, SMN1, SMN2, SOD1, SPTLC1, SQSTM1, SYT2, TAF15, TARDBP, TBCD, TBK1, TOE1, TREM2, TSPYL1, UBA1, UBQLN2, UNC13A, VAPB, VCP, VRK1, VWA1

Gene set: HP_TONGUE_FASCICULATIONS
Tongue fasciculations. Fasciculations or fibrillation affecting the tongue muscle. [https://orcid.org/0000-0002-0736-9199]
Exact source: HP:0001308
